GO term: multivesicular body sorting pathway
Species: Gallus gallus
Database: Gene Ontology annotations
Description: A vesicle-mediated transport process in which transmembrane proteins are ubiquitylated to facilitate their entry into luminal vesicles of multivesicular bodies (MVBs); upon subsequent fusion of MVBs with lysosomes or vacuoles, the cargo proteins are degraded.
Identifier: GO:0071985
Parent terms: is a vesicle-mediated transport
Child terms with annotated genes: endosome transport via multivesicular body sorting pathway (23)
Aspect: biological process
Evidence codes: IBA biological aspect of ancestor; IEA electronic annotation

Genes annotated directly (1):
- EXPH5 (exophilin 5): involved in, IBA

Genes annotated directly: involved in, IEA (10):
CHMP1B, CHMP2A, CHMP2B, CHMP3, CHMP4C, CHMP5, CHMP7, SNF8, SYTL4, VTA1

Further genes annotated to more specific terms (14):
- STAM (signal transducing adaptor molecule)
- CHMP6 (charged multivesicular body protein 6)
- CHMP4B (charged multivesicular body protein 4B)
- VPS4B (vacuolar protein sorting 4 homolog B)
- VPS4A (vacuolar protein sorting 4 homolog A)
- MVB12A (multivesicular body subunit 12A)
- CHMP1A (charged multivesicular body protein 1A)
- A0A8V0Y0L8
- PTPN23 (protein tyrosine phosphatase, non-receptor type 23)
- LYST (lysosomal trafficking regulator)
- VPS36 (vacuolar protein sorting 36 homolog)
- UBXN6 (UBX domain protein 6)
- SORT1 (sortilin 1)
- RILP (Rab interacting lysosomal protein)
